Organism: Homo sapiens
Source: Harmonizome dataset GeneRIF Biological Term Annotations
Set type: biological term
Association: gene-biological term associations from literature-supported statements describing functions of genes
Measurement: association by literature curation

Genes (19):
BDNF, CLOCK, CYP2E1, ADH1B, ANKK1, CEL, ALDH2, TNRC6A, PNMT, NOS2, POMC, ALDH1B1, PER2, COMT, SOD2, SGCE, SMPD1, FBRS, HSP90AA1

Set: alcoholinduced
